Organism: Dictyostelium discoideum
Source: Gene Ontology annotations
Aspect: molecular function
Evidence codes: IBA biological aspect of ancestor; IEA electronic annotation

Genes annotated directly (3):
- gnt10 (GlcNAc transferase): enables, IEA; IBA
- gnt9 (GlcNAc transferase): enables, IEA; IBA
- gnt11 (GlcNAc transferase): enables, IEA; IBA

GO term: protein xylosyltransferase activity
Catalysis of the transfer of a beta-D-xylosyl residue from UDP-D-xylose to the serine hydroxyl group of an acceptor protein substrate.
Identifier: GO:0030158
Synonyms: peptide O-xylosyltransferase activity
Parent terms: is a UDP-xylosyltransferase activity; is a catalytic activity, acting on a protein
